Organism: Homo sapiens
Source: Rat Genome Database disease ontology annotations
Evidence codes: EXP inferred from experiment; IAGP association of genotype and phenotype; IMP mutant phenotype; ISO sequence orthology

Genes annotated directly (148):
- A1BG (alpha-1-B glycoprotein): EXP from CTD PMID:28108177
- ABCA1 (ATP binding cassette subfamily A member 1): ISO PMID:25217640
- ABCB11 (ATP binding cassette subfamily B member 11): IAGP from ClinVar PMID:25741868
- ABCB4 (ATP binding cassette subfamily B member 4): IAGP from ClinVar PMID:25741868 | treatment, ISO PMID:21209952
- ABCC3 (ATP binding cassette subfamily C member 3): EXP from CTD PMID:28108177
- ACOT1 (acyl-CoA thioesterase 1): EXP from CTD PMID:28108177
- ACP5 (acid phosphatase 5, tartrate resistant): IAGP from ClinVar PMID:21217752
- ACTB (actin beta): IAGP from ClinVar PMID:25741868
- ADAM3A (ADAM metallopeptidase domain 3A (pseudogene)): EXP from CTD PMID:28108177
- ADAMTS5 (ADAM metallopeptidase with thrombospondin type 1 motif 5): EXP from CTD PMID:28108177
- ADAMTSL2 (ADAMTS like 2): EXP from CTD PMID:18677313
- AGL (amylo-alpha-1,6-glucosidase and 4-alpha-glucanotransferase): IAGP from ClinVar PMID:10655153
- AHR (aryl hydrocarbon receptor): EXP from CTD PMID:26278112
- AIRE (autoimmune regulator): IAGP from ClinVar PMID:25741868
- AKR1D1 (aldo-keto reductase family 1 member D1): IAGP from ClinVar PMID:25741868
- AKR7A3 (aldo-keto reductase family 7 member A3): EXP from CTD PMID:28108177
- AKT1 (AKT serine/threonine kinase 1): EXP from CTD PMID:32045588
- ALB (albumin): EXP from CTD PMID:30026087
- ALDH1B1 (aldehyde dehydrogenase 1 family member B1): EXP from CTD PMID:28108177
- ANGPTL4 (angiopoietin like 4): ISO PMID:15837923
- ARSB (arylsulfatase B): IAGP from ClinVar PMID:17458871
- ASAH1 (N-acylsphingosine amidohydrolase 1): IAGP from ClinVar PMID:25741868
- ASS1 (argininosuccinate synthase 1): IAGP from ClinVar PMID:12815590; IAGP from ClinVar PMID:16475226
- ATG5 (autophagy related 5): EXP from CTD PMID:22491424
- ATG7 (autophagy related 7): EXP from CTD PMID:26483381
- ATP7B (ATPase copper transporting beta): IAGP from ClinVar PMID:22484412
- ATP8B1 (ATPase phospholipid transporting 8B1): IAGP from ClinVar PMID:15239083; IAGP from ClinVar PMID:25741868
- BTK (Bruton tyrosine kinase): IAGP from ClinVar PMID:11438999
- CABCOCO1 (ciliary associated calcium binding coiled-coil 1): EXP from CTD PMID:28108177
- CAMK2A (calcium/calmodulin dependent protein kinase II alpha): EXP from CTD PMID:28108177
- CAPN5 (calpain 5): IAGP from ClinVar PMID:28492532
- CFTR (CF transmembrane conductance regulator): IAGP from ClinVar PMID:10639207; IAGP from ClinVar PMID:16199547
- COL4A5 (collagen type IV alpha 5 chain): IAGP from ClinVar PMID:25741868
- COPS3 (COP9 signalosome subunit 3): EXP from CTD PMID:28108177
- CRYGD (crystallin gamma D): EXP from CTD PMID:28108177
- CTNS (cystinosin, lysosomal cystine transporter): IAGP from ClinVar PMID:25741868
- CYBA (cytochrome b-245 alpha chain): EXP from CTD PMID:28108177
- CYGB (cytoglobin): EXP from CTD PMID:30026087
- CYP11B1 (cytochrome P450 family 11 subfamily B member 1): IAGP from ClinVar PMID:23940125
- CYP1A1 (cytochrome P450 family 1 subfamily A member 1): EXP from CTD PMID:28108177
- CYP1A2 (cytochrome P450 family 1 subfamily A member 2): EXP from CTD PMID:10445756
- CYP1B1 (cytochrome P450 family 1 subfamily B member 1): EXP from CTD PMID:27036855
- DAPK2 (death associated protein kinase 2): EXP from CTD PMID:28108177
- DLD (dihydrolipoamide dehydrogenase): IAGP from ClinVar PMID:11186938
- DNMT1 (DNA methyltransferase 1): IAGP from ClinVar PMID:28492532
- DOCK8 (dedicator of cytokinesis 8): IAGP from ClinVar PMID:25741868
- DSCAM (DS cell adhesion molecule): EXP from CTD PMID:28108177; IAGP from ClinVar PMID:28191889
- DYNC2H1 (dynein cytoplasmic 2 heavy chain 1): IAGP from ClinVar PMID:23339108
- ERCC6 (ERCC excision repair 6, chromatin remodeling factor): IAGP from ClinVar PMID:25741868
- FAH (fumarylacetoacetate hydrolase): IAGP from ClinVar PMID:11278491
- FAT4 (FAT atypical cadherin 4): IAGP from ClinVar PMID:25741868
- FGF12 (fibroblast growth factor 12): EXP from CTD PMID:28108177
- G6PC1 (glucose-6-phosphatase catalytic subunit 1): IAGP from ClinVar; IAGP from ClinVar PMID:10070617; IAGP from ClinVar PMID:10094563; 1 more
- GALNT13 (polypeptide N-acetylgalactosaminyltransferase 13): EXP from CTD PMID:28108177
- GALT (galactose-1-phosphate uridylyltransferase): IAGP from ClinVar PMID:10070616
- GNB1 (G protein subunit beta 1): IAGP from ClinVar PMID:28087732
- GNPTAB (N-acetylglucosamine-1-phosphate transferase subunits alpha and beta): IAGP from ClinVar PMID:16199547; IAGP from ClinVar PMID:25741868
- GPC3 (glypican 3): IAGP from ClinVar PMID:26321508
- GPD1 (glycerol-3-phosphate dehydrogenase 1): IAGP from ClinVar PMID:25741868
- GPER1 (G protein-coupled estrogen receptor 1): EXP from CTD PMID:30641053
- GPR155 (G protein-coupled receptor 155): EXP from CTD PMID:28108177
- GYS2 (glycogen synthase 2): IAGP from ClinVar PMID:16199547
- HADHB (hydroxyacyl-CoA dehydrogenase trifunctional multienzyme complex subunit beta): IAGP from ClinVar PMID:25741868
- HDC (histidine decarboxylase): EXP from CTD PMID:28108177
- HEXA (hexosaminidase subunit alpha): IAGP from ClinVar PMID:25741868
- HMGCS2 (3-hydroxy-3-methylglutaryl-CoA synthase 2): ISO PMID:10892723
- HNF1A (HNF1 homeobox A): IMP PMID:28394260
- IFIH1 (interferon induced with helicase C domain 1): IAGP from ClinVar PMID:24686847
- IFNA2 (interferon alpha 2): EXP from CTD PMID:31299271
- IFT57 (intraflagellar transport 57): IAGP from ClinVar PMID:25741868
- IGHG4 (immunoglobulin heavy constant gamma 4 (G4m marker)): ISO from CTD PMID:28108177
- IGKC (immunoglobulin kappa constant): EXP from CTD PMID:28108177
- KCNQ2 (potassium voltage-gated channel subfamily Q member 2): IAGP from ClinVar PMID:25741868
- KEAP1 (kelch like ECH associated protein 1): EXP from CTD PMID:30026087
- KLF11 (KLF transcription factor 11): EXP from CTD PMID:28108177
- KMT2E (lysine methyltransferase 2E (inactive)): IAGP from ClinVar PMID:25741868
- KRT90P (keratin 90, pseudogene): ISO from CTD PMID:28108177
- LDLR (low density lipoprotein receptor): EXP from CTD PMID:37459939
- LEP (leptin): EXP from CTD PMID:19716478
- LEPR (leptin receptor): EXP from CTD PMID:23038009
- LRBA (LPS responsive beige-like anchor protein): IAGP from ClinVar PMID:25741868
- LRRCC1 (leucine rich repeat and coiled-coil centrosomal protein 1): IAGP from ClinVar PMID:25741868
- MAPK14 (mitogen-activated protein kinase 14): EXP from CTD PMID:30026087
- MBOAT2 (membrane bound glycerophospholipid O-acyltransferase 2): EXP from CTD PMID:28108177
- MED12 (mediator complex subunit 12): IAGP from ClinVar PMID:25741868
- MEFV (MEFV innate immunity regulator, pyrin): IAGP from ClinVar PMID:10090880
- MET (MET proto-oncogene, receptor tyrosine kinase): EXP from CTD PMID:32045588
- MIR192 (microRNA 192): EXP from CTD PMID:28483554
- MLC1 (modulator of VRAC current 1): EXP from CTD PMID:28108177
- MMAA (metabolism of cobalamin associated A): IAGP from ClinVar PMID:15523652
- MRTFB (myocardin related transcription factor B): IAGP from ClinVar; IAGP from ClinVar PMID:37013900
- MT-TL1 (mitochondrially encoded tRNA leucine 1 (UUA/G)): IAGP from ClinVar PMID:10799437
- MTOR (mechanistic target of rapamycin kinase): EXP from CTD PMID:30641053
- MTTP (microsomal triglyceride transfer protein): IAGP from ClinVar PMID:25741868
- MYO1B (myosin IB): EXP from CTD PMID:28108177
- MYO5B (myosin VB): IAGP from ClinVar PMID:25741868
- NAGLU (N-acetyl-alpha-glucosaminidase): IAGP from ClinVar PMID:10094189
- NBAS (NBAS subunit of NRZ tethering complex): IAGP from ClinVar PMID:25741868
- NEB (nebulin): IAGP from ClinVar PMID:16199547
- NFE2L2 (NFE2 like bZIP transcription factor 2): EXP from CTD PMID:30026087; ISO PMID:32105670
- NOS2 (nitric oxide synthase 2): EXP from CTD PMID:30026087
- NOS3 (nitric oxide synthase 3): EXP from CTD PMID:30026087
- NR1H2 (nuclear receptor subfamily 1 group H member 2): EXP from CTD PMID:28108177
- NR1H4 (nuclear receptor subfamily 1 group H member 4): EXP from CTD PMID:29142166
- NR1I2 (nuclear receptor subfamily 1 group I member 2): EXP from CTD PMID:23607986
- NR1I3 (nuclear receptor subfamily 1 group I member 3): EXP from CTD PMID:23607986
- NR5A2 (nuclear receptor subfamily 5 group A member 2): EXP from CTD PMID:29515023
- NSD2 (nuclear receptor binding SET domain protein 2): IAGP from ClinVar PMID:23823660
- NUS1 (NUS1 dehydrodolichyl diphosphate synthase subunit): IAGP from ClinVar PMID:25741868
- PEPD (peptidase D): EXP from CTD PMID:16470701
- PEX6 (peroxisomal biogenesis factor 6): IAGP from ClinVar PMID:15542397; IAGP from ClinVar PMID:19877282; IAGP from ClinVar PMID:28492532
- PHKA2 (phosphorylase kinase regulatory subunit alpha 2): IAGP from ClinVar PMID:10330341; IAGP from ClinVar PMID:25741868
- PHKB (phosphorylase kinase regulatory subunit beta): IAGP from ClinVar PMID:25741868
- PHKG2 (phosphorylase kinase catalytic subunit gamma 2): IAGP from ClinVar PMID:25741868
- PLA2G6 (phospholipase A2 group VI): IAGP from ClinVar PMID:25741868
- POLR3A (RNA polymerase III subunit A): IAGP from ClinVar PMID:25741868
- PPARA (peroxisome proliferator activated receptor alpha): EXP from CTD PMID:14982965
- PRSS35 (serine protease 35): EXP from CTD PMID:28108177
- PTEN (phosphatase and tensin homolog): IAGP from ClinVar PMID:21194675; ISO PMID:15199412
- PTPN11 (protein tyrosine phosphatase non-receptor type 11): IAGP from ClinVar PMID:11992261; IAGP from ClinVar PMID:15520399
- PYGL (glycogen phosphorylase L): IAGP PMID:17705025; IAGP PMID:21646031; IAGP from ClinVar PMID:25741868
- RAB27A (RAB27A, member RAS oncogene family): IAGP from ClinVar PMID:22475297
- RELA (RELA proto-oncogene, NF-kB subunit): EXP from CTD PMID:30026087
- RIT1 (Ras like without CAAX 1): IAGP from ClinVar PMID:25049390
- RPL11 (ribosomal protein L11): IAGP from ClinVar PMID:19061985
- SBDS (SBDS ribosome maturation factor): IAGP from ClinVar PMID:12496757
- SBSPON (somatomedin B and thrombospondin type 1 domain containing): EXP from CTD PMID:28108177
- SEPTIN9 (septin 9): IAGP from ClinVar PMID:25741868
- SESN2 (sestrin 2): EXP from CTD PMID:28209544
- SETX (senataxin): IAGP from ClinVar PMID:25741868
- SLC17A5 (solute carrier family 17 member 5): IAGP from ClinVar PMID:24767253; IAGP from ClinVar PMID:25741868
- SLC29A3 (solute carrier family 29 member 3): EXP from CTD PMID:20140240
- SLC37A4 (solute carrier family 37 member 4): IAGP from ClinVar PMID:25741868
- SLC45A2 (solute carrier family 45 member 2): IAGP from ClinVar PMID:25741868
- SMARCAL1 (SNF2 related chromatin remodeling annealing helicase 1): IAGP from ClinVar PMID:11799392
- SMPD1 (sphingomyelin phosphodiesterase 1): IAGP from ClinVar PMID:22796693; IAGP from ClinVar PMID:25741868
- SNAP29 (synaptosome associated protein 29): IAGP from ClinVar PMID:15968592
- SNAPC4 (small nuclear RNA activating complex polypeptide 4): IAGP from ClinVar PMID:36965478
- STAC3 (SH3 and cysteine rich domain 3): EXP from CTD PMID:28108177
- TGFB1 (transforming growth factor beta 1): EXP from CTD PMID:30026087
- TNFRSF13B (TNF receptor superfamily member 13B): IAGP from ClinVar PMID:16007086
- TRIM37 (tripartite motif containing 37): EXP from CTD PMID:14757854
- TRMT1 (tRNA methyltransferase 1): IAGP from ClinVar PMID:25741868
- TRMU (tRNA mitochondrial 2-thiouridylase): IAGP from ClinVar PMID:19732863; IAGP from ClinVar PMID:25741868
- UMOD (uromodulin): IAGP from ClinVar PMID:25741868
- USP53 (ubiquitin specific peptidase 53): IAGP from ClinVar PMID:25741868
- VWF (von Willebrand factor): IAGP from ClinVar PMID:25741868
- YARS1 (tyrosyl-tRNA synthetase 1): IAGP from ClinVar PMID:25741868

Genes annotated directly: IAGP from ClinVar (8):
- EIF2S3 (eukaryotic translation initiation factor 2 subunit gamma)
- MYRF (myelin regulatory factor)
- NPR2 (natriuretic peptide receptor 2)
- GLDC (glycine decarboxylase)
- RHAG (Rh associated glycoprotein)
- MASP2 (MBL associated serine protease 2)
- PHIP (PHIP subunit of CUL4-Ring ligase complex)
- ARID1B (AT-rich interaction domain 1B)

Further genes annotated to more specific terms (2):
- SLC2A1 (solute carrier family 2 member 1)
- SPIN4 (spindlin family member 4)

Disease: Hepatomegaly
Enlargement of the liver.
Identifier: DOID:9005369
Synonyms: Enlarged Liver
Parent terms: is a liver disease; is a Hypertrophy
Child terms with annotated genes: Stomatin-Deficient Cryohydrocytosis with Mental Retardation, Seizures, Cataracts, and Massive Hepatosplenomegaly (1); Lui-Jee-Baron syndrome (1)
